PMC4060771-170289.f1.pdf-537-TEAD3 TEAD3
Homo sapiens, Enrichr library Rummagene transcription factors

Study: PMC4060771
Set type: gene sets mined from supplementary tables of open-access papers
Resource: https://rummagene.com/

Genes (62):
ACRV1 ACTG2 ADGRA2 AKT1S1 CEACAM1 CEACAM5 CEACAM6 CEACAM7 CTAG1A CTAG1B CTSD CXCR3 DCN ERG GLIPR1 GON4L GPRC5C HBG1 HBG2 HCLS1 IQCE IRAK1 ITGA3 KMT2A LPP
MDM2 MEF2C MLLT6 MOB3C MROH1 MYL4 NHERF2 PDGFRA PDGFRL PGK2 PHLDA3 PRB1 PRB2 PRB3 PRB4 PRH1 PRH2 PSG1 PSG3 PSG4 PSG6 PSG7 PSG8 PSG9 RBM5
SFXN5 SLC10A1 SLC25A4 SMIM14 SP140 SP140L SULF1 TINAGL1 TMEM184A TNFRSF21 WDR1 YY1AP1
